# Senior-Loken syndrome 5

Organism: Homo sapiens
Source: Rat Genome Database disease ontology annotations
Evidence codes: EXP inferred from experiment; IAGP association of genotype and phenotype

A Senior-Loken syndrome that has material basis in homozygous or compound heterozygous mutation in the IQCB1 gene on chromosome 3q13.

Genes annotated directly (1):
- IQCB1 (IQ motif containing B1): EXP from CTD; IAGP from ClinVar; IAGP from OMIM; 4 more

Identifier: DOID:0061279
Synonyms: SLSN5
Parent terms: is a Senior-Loken syndrome
